GO term: MCM complex
Species: Nakaseomyces glabratus CBS 138
Database: Gene Ontology annotations
Description: A hexameric protein complex required for the initiation and regulation of DNA replication.
Identifier: GO:0042555
Synonyms: mini-chromosome maintenance complex
Parent terms: is a protein-containing complex
Aspect: cellular component
Evidence codes: IEA electronic annotation

Genes annotated directly (2):
- CAGL0F04939g: part of, IEA
- CAGL0J06424g: part of, IEA
